Organism: Candida albicans SC5314
Source: Gene Ontology annotations
Aspect: biological process
Evidence codes: IBA biological aspect of ancestor; IEA electronic annotation

Genes annotated directly (1):
- BUB2 (Bub2p): acts upstream of or within, IEA | involved in, IBA

Genes annotated directly: acts upstream of or within, IEA (4):
CAALFM_C600260WA, CDC55, RTS1, TPD3

GO term: negative regulation of septation initiation signaling
Any process that stops, prevents, or reduces the frequency, rate or extent of septation initiation signaling.
Identifier: GO:0031030
Synonyms: down regulation of septation initiation signaling; down-regulation of septation initiation signaling; downregulation of septation initiation signaling; negative regulation of septation initiation network; negative regulation of septation initiation signalling
Parent terms: is a regulation of septation initiation signaling; is a negative regulation of small GTPase mediated signal transduction
Regulates: negatively regulates septation initiation signaling
